Organism: Homo sapiens
Source: Harmonizome
Proteins glycosylated by saccharide ligands from glycosylation site citations

G06010PM: AMBP
G61726TP: KLK3, PROC
G53450AF: CD4
G90717TP: CD59, NAGA
G41245OZ: MUC7
G45841FE: F8, IGHA1, IGHM, KLK3, TFRC, UMOD
G07677VL: CGB3, MUC1
G30751OD: CD59, PTGDS, UMOD
G78261DB: IGHM, ITIH4
G86705PH: PAEP
G80962OX: KLK3
G50058RB: ORM2
G25426PD: AMBP
G33284WZ: EPO
G03860PZ: CD4, LTBP1
G80735WD: PROC
G76014WR: APOB
G04784US: CLU, LAMP1, VWF
G86298IX: EGFR
G26341TZ: MUC5B, MUC7
G07041CT: EGFR
G34306IB: KLK3, PROC
G33556XM: KLK3
G60984DZ: EPO
G84735GS: UMOD
G47190LU: EPO
G32405GG: MUC2
G30123TP: MMP1
G04689DA: APOB, PLG, PTPRC, REN, VWF
G73759SD: ITGA5, ITGB1

Collection: GlyGen Glycosylated Proteins
